Organism: Danio rerio
Source: Alliance of Genome Resources disease annotations
Evidence codes: IEA electronic annotation

Associated genes (5):
- dnajc5gb (DnaJ heat shock protein family (Hsp40) member C5 gamma b): implicated via orthology, IEA based on Csp (Dme)
- dnajc5ab (DnaJ heat shock protein family (Hsp40) member C5ab): implicated via orthology, IEA based on Csp (Dme), DNAJC5 (Hsa)
- dnajc5b (DnaJ heat shock protein family (Hsp40) member C5 beta): implicated via orthology, IEA based on Csp (Dme)
- dnajc5aa (DnaJ heat shock protein family (Hsp40) member C5aa): implicated via orthology, IEA based on Csp (Dme), DNAJC5 (Hsa)
- dnajc5ga (DnaJ heat shock protein family (Hsp40) member C5 gamma a): implicated via orthology, IEA based on Csp (Dme)

Disease: neuronal ceroid lipofuscinosis 4
A neuronal ceroid lipofuscinosis that is characterized by autosomal dominant inheritance, onset of symptoms (psychiatric manifestations, seizures, cerebellar ataxia, and cognitive decline) in adulthood and has material basis in heterozygous mutation in the DNAJC5 gene on chromosome 20q13.
Identifier: DOID:0110720
Synonyms: autosomal dominant neuronal ceroid lipofuscinosis 4B; autosomal dominant neuronal ceroid lipofuscinosis 4B (Kufs type); CEROID LIPOFUSCINOSIS, NEURONAL, 4 (KUFS TYPE); CLN4B; CLN4B disease; DNAJC5-RELATED DISORDER
Parent terms: is a autosomal dominant disease; is a neuronal ceroid lipofuscinosis
